GO term: nucleobase-containing small molecule metabolic process
Species: Pseudomonas aeruginosa PAO1
Database: Gene Ontology annotations
Description: The cellular chemical reactions and pathways involving a nucleobase-containing small molecule: a nucleobase, a nucleoside, or a nucleotide.
Identifier: GO:0055086
Synonyms: nucleobase, nucleoside and nucleotide metabolism
Parent terms: is a nucleobase-containing compound metabolic process; is a small molecule metabolic process
Child terms with annotated genes: nucleoside phosphate metabolic process (169); nucleobase metabolic process (30); nucleoside metabolic process (12); nucleobase-containing small molecule interconversion (5); nucleobase-containing small molecule biosynthetic process (3); nucleobase-containing small molecule catabolic process (2)
Aspect: biological process
Evidence codes: IEA electronic annotation

Genes annotated directly (1):
- dht (D-hydantoinase/dihydropyrimidinase): involved in, IEA

Further genes annotated to more specific terms (191):
accA, accC, accD, aceF, ackA, acsA1, acsB, adk, algA, algC, amn, apt, aspP, atpA, atpB, atpC, atpD, atpE, atpF, atpG, atpH, carA, carB, cmk, coaC,
coaD, coaE, codA, cyaA, cyaB, cysQ, dgt, dut, eno, fda, fliI, galU, gap, gcdH, glk, glmM, glmS, glmU, gmd, gmk, guaA, guaB, hpaC, kdsB, kynU,
mmsA, mobA, mtnC, murA, nadA, nadB, nadC, nadD, nadE, ndk, nrdD, nuh, PA0006, PA0013, PA0130, PA0134, PA0141, PA0144, PA0145, PA0148, PA0387, PA0401, PA0449, PA0747, PA0935,
PA1090, PA1140, PA1211, PA1306, PA1345, PA1514, PA1518, PA1521, PA1572, PA1683, PA1684, PA1697, PA1746, PA1823, PA1944, PA2022, PA2268, PA2428, PA2499, PA2555, PA2609, PA2693, PA2726, PA2871, PA3004,
PA3043, PA3088, PA3169, PA3389, PA3417, PA3480, PA3505, PA3516, PA3517, PA3559, PA3741, PA4069, PA4149, PA4150, PA4279, PA4645, PA4781, PA4841, PA4917, PA4949, PA5176, PA5298, PA5371, PA5436, PA5439,
PA5445, PA5519, pgi, pgk, pgl, pgm, pncB1, pncB2, pntAA, pntB, ppgL, prs, pslB, pta, purA, purB, purC, purD, purE, purF, purH, purK, purL, purM, purN,
purT, purU1, purU2, pvdF, pykA, pykF, pyrB, pyrC, pyrD, pyrE, pyrF, pyrG, pyrH, pyrQ, relA, rfaD, rfaE, ribF, rmd, rmlA, rmlB, rmlC, rmlD, rpe, rpiA,
sahH, spoT, sth, sucC, tal, tesB, thyA, tktA, tmk, tpiA, upp, wbpB, wbpD, wbpE, wbpW, zwf
